# SUV39H2

Organism: Homo sapiens
Source: Harmonizome dataset Pathway Commons Protein-Protein Interactions
Set type: interacting protein
Association: protein-protein associations from low-throughput or high-throughput protein-protein interaction data
Measurement: association by data aggregation

suppressor of variegation 3-9 homolog 2 (Drosophila).  (NCBI Entrez Gene Database, 79723)

Genes (127):
ABL1 ACTL6A ADNP AHDC1 AKAP9 APPL2 AURKB BCL7A BLZF1 C8orf74 CBX1 CBX3 CBX5 CBX7 CDCA4 CDCA8 CEP70 CFAP100 CGGBP1 CHAF1A CHAF1B CHAMP1 CRK DSN1 EHMT1
EHMT2 EWSR1 FAM20C FYN GRB2 GSTCD ID2 INCENP IPO8 KCTD17 KLF3 KLHDC4 KPNA2 KPNA3 KPNA4 LCA5L LNX1 LRIF1 MAP7D3 MAU2 MCM3AP MIS12 MRFAP1 MTF2 MYL12A
NARF NCK1 NIPBL NME4 NRF1 NSL1 ODAD3 PHF19 PIK3R1 PLCG1 PMF1 POGZ POLR3F PPP2CA PPP2CB PPP2R5A PPP2R5E PRR14 RAB3IP RASSF1 RBBP4 RBBP7 RLF RPL26 RPL26L1
RPL5 SASH1 SCAI SENP7 SGO1 SHC1 SMAD5 SMARCA2 SMARCA4 SNF8 SUV39H1 SUZ12 TIMM50 TRIM28 UBE2V2 WIZ ZFP1 ZFP82 ZMYM3 ZNF195 ZNF212 ZNF227 ZNF264 ZNF274 ZNF280D
ZNF302 ZNF324 ZNF324B ZNF45 ZNF460 ZNF462 ZNF483 ZNF518A ZNF552 ZNF557 ZNF566 ZNF568 ZNF569 ZNF57 ZNF585A ZNF585B ZNF620 ZNF625 ZNF649 ZNF688 ZNF689 ZNF724 ZNF747 ZNF764 ZNF773
ZNF8 ZNF829

Link: http://www.ncbi.nlm.nih.gov/gene/79723
